Organism: Mus musculus
Source: miEAA, GO Annotations indirect mature

microRNAs (1):
mmu-miR-24-3p

microRNA set: corticotropin secretion (GO:0051458)
